Organism: Homo sapiens
Source: ChEA3 tissue library, circulatory
Content: genes co-expressed with the factor in samples of this tissue

Co-expressed genes (300):
SLC2A5, BACH1, KDM4C, LNPK, ABCA1, ZNF470, DYRK2, IL1RAP, RNASEL, OSBPL8, FER, BLTP3B, BMPR1A, ZNF25, RUFY3, NBEAL1, GK5, DACT3, BEST1, RP11-274B21.1, IGIP, NF1, ZBTB41, ZDHHC17, METTL6,
PDK1, SLC2A13, MLH3, BEND6, STXBP5, EEIG2, WHAMMP3, DENND1B, TBL1XR1, TBC1D32, DTWD1, CCDC91, TTC39B, PAK3, RP11-632K20.7, PDXDC2P, DYNC2H1, DMXL1, SH3YL1, S100PBP, VCAN, FRS2, ZNF788P, RNF217, TET2,
KCTD18, APELA, FAM120C, NCOA2, PRDM5, ARHGAP12, FAM13A, ZRANB3, ZNF160, UBR2, ZNF558, SNX13, USP45, ATXN1, DOCK11, HELZ, PDGFRA, NOTCH2NLA, KCNT2, PYGO1, PURA, GPR135, TRIM4, BTAF1, ZNF605,
BCLAF3, OXR1, STEAP2, POLK, WHAMMP2, TET1, UGGT2, CEP350, PRICKLE2, NHLRC3, DPYD, ZNF264, CLHC1, ITGB8, SPIDR, RGPD8, TMEM67, PPM1A, ACAP2, ZNF233, PCNX1, DHFR2, GOLGB1, TENT5A, ZNF225,
ERBIN, SLC60A2, PPP1R12A, TRIM23, STK3, PRKG1, MIA3, RP11-792A8.3, VCPIP1, KLHL15, RP11-397P13.7, WDR7, MAP3K2, WDR74, ZNF441, INPP5B, HYCC1, GCNT1P3, DSE, UBXN2B, MON2, FBXL4, SAMD8, TAOK1, AHR,
TUT7, ZNF197, ZNF655, CNST, ZNF354B, MAN1A1, ZNF548, BRWD1, MED13, APLF, MKLN1, CCDC144A, SPG11, ZNF417, RGS17, DNAJC24, SPEF2, VPS13B, IRAK1BP1, ARHGAP42, CCDC144BP, MYO9A, GPR155, REV3L, WDFY2,
RP11-437B10.1, CPLANE1, TUBE1, GPR21, AC063976.7, RAB11FIP2, ZNF44, SYNE1, PIK3C3, DMXL2, DOP1A, PSD3, GXYLT2, IFT80, ALMS1, CC2D2A, BICC1, KIAA2012, GABPB2, KANSL1L, VMP1, MYSM1, ZNF148, CCDC66, PRDM6,
VTI1A, PUS7L, UGT1A7, APOL6, ZNF439, GAPDHP42, VGLL3, CAPS2, ZNF555, ZNF615, LONRF1, NAMPT, USP33, HACE1, SPECC1, AP004289.2, SERINC5, ALG9, JMY, SOCS5, WDR5B, AC024560.3, KMT2C, ALG11, SPAG9,
LYST, HLA-L, KIAA0825, RP11-504P24.3, CHP2, CLIP4, RP11-272L13.2, ATP8B4, ANGPTL3, FAM151B, MAGI2, DOK6, PTAR1, FGF7, FBXO25, SHC4, THADA, MAP9, IRAK3, TEX9, ZNF841, NEK4, MDFIC, RELCH, BLTP1,
ZNF549, EPS15, ZNF667, PTEN, RPS20P20, MINDY2, ZNF621, MTO1, SP3, ITPRID1, RASA2, AP3B2, GPATCH2L, CFAP69, SERINC1, LGR4, ZEB2, ERVW-1, ADGB, SLC35F5, CCDC171, SMAD4, CCSAP, ZNF292, CNTLN,
SLC1A6, ATG2B, NUFIP2, TCP11L2, ZNF568, NR3C1, AC092881.1, ZNF37A, CHD9, SOD2, PJA2, SLC25A16, DRC9, C10orf53, RP11-274J7.3, CCDC148, ZDBF2, ARID2, ABCA8, BRAF, LPGAT1, XRN1, SLC22A15, ZNF587B, ZNF780A,
ZMYM6, SSPN, RLIM, SHPRH, PTGR2, DDR2, DZIP3, CDC14B, RDH16, DOCK5, ABCA9, ZBTB25, ANGEL2, ZNF460, ERCC6L2, MAPDA, TBCK, RP11-12A20.7, ZNF37BP, CRYBA1, CCDC30, RBAK, MTRNR2L12, PCCA, ZNF546

Transcription factor: TRPS1 (transcriptional repressor GATA binding 1)
